Organism: Mus musculus
Source: Enrichr library MGI Mammalian Phenotype Level 4 2024
Set type: genes associated with a phenotype
Resource: http://www.informatics.jax.org/

Genes (39):
- Arl2bp (ADP-ribosylation factor-like 2 binding protein)
- Arl6 (ADP-ribosylation factor-like 6)
- Atp1b2 (ATPase, Na+/K+ transporting, beta 2 polypeptide)
- Bbs1 (Bardet-Biedl syndrome 1)
- C1qtnf5 (C1q and tumor necrosis factor related protein 5)
- Cd46 (CD46 antigen, complement regulatory protein)
- Cdkn1b (cyclin dependent kinase inhibitor 1B)
- Cdkn2a (cyclin dependent kinase inhibitor 2A)
- Cfap418 (cilia and flagella associated protein 418)
- Cfh (complement component factor h)
- Crb1 (crumbs family member 1, photoreceptor morphogenesis associated)
- Crx (cone-rod homeobox)
- Cx3cr1 (C-X3-C motif chemokine receptor 1)
- Rho (rhodopsin)
- Fam161a (family with sequence similarity 161, member A)
- Gnat2 (G protein subunit alpha transducin 2)
- Hsp90aa1 (heat shock protein 90, alpha (cytosolic), class A member 1)
- Lamb2 (laminin, beta 2)
- Nrl (neural retina leucine zipper gene)
- Lrat (lecithin-retinol acyltransferase (phosphatidylcholine-retinol-O-acyltransferase))
- Man2b1 (mannosidase 2, alpha B1)
- Mitf (melanogenesis associated transcription factor)
- Mpp4 (membrane protein, palmitoylated 4 (MAGUK p55 subfamily member 4))
- Nr2e3 (nuclear receptor subfamily 2, group E, member 3)
- Pfdn5 (prefoldin 5)
- Prph2 (peripherin 2)
- Rp1 (retinitis pigmentosa 1 (human))
- Rs1 (retinoschisis (X-linked, juvenile) 1 (human))
- Cd36 (CD36 molecule)
- Sdccag8 (serologically defined colon cancer antigen 8)
- Sirt1 (sirtuin 1)
- Rp2 (retinitis pigmentosa 2 homolog)
- Stra6 (stimulated by retinoic acid gene 6)
- THUMPD3-AS1
- Tulp1 (TUB like protein 1)
- Tyr (tyrosinase)
- Ush2a (usherin)
- Vldlr (very low density lipoprotein receptor)
- Whrn (whirlin)

Gene list: Abnormal Retina Photoreceptor Morphology MP:0001004
